SHOX (SHOX homeobox)
Homo sapiens, ChEA3 tissue library, pancreas

Content: genes co-expressed with the factor in samples of this tissue

Co-expressed genes (300):
LRRC69 NTNG1 LPAR4 RP3-393E18.1 RPSAP48 RP11-217O12.1 LSMEM2 KCNJ2 ATAD3C NEUROD2 NACA4P FSCN3 ATP6V1C2 MCMDC2 SERF1A MAFF TMEM191C ATG10 RP11-558O12.1 P2RX5-TAX1BP3 DDTL KCNJ3 ZNF90 PRRG3 SNX22
RPL21P39 HYPK BEST1 RPL36A-HNRNPH2 RP11-44M6.3 RPL17-C18orf32 RP11-1099M24.7 DLEC1 RP11-691N7.6 SMIM1 RNASEK-C17orf49 CCDC152 CTC-260F20.3 LCMT2 RPL31P59 CNTD1 BTBD9 SLITRK5 RP11-38O23.4 RP11-864N7.2 RP11-170N16.1 MRLN NCALD ATP5F1AP2 RPS6KA6
LTC4S PCDH11Y MMP24OS BMPR1B RP4-569D19.5 SPDYA HEPACAM GUSBP3 DGCR6 COMMD6 CHURC1-FNTB C15orf61 RP11-722G7.1 RP11-346C16.1 RP11-87C12.2 TVP23C DNAJC17 ETFBKMT RP11-208P4.1 GATC LSM8 NOC2LP1 PLEKHA3 ZBED11 RP11-195F19.5
ALKBH7 RP11-452N17.1 MPLKIP CTD-2207O23.10 ACYP2 UQCC6 RWDD1 RPL21 RAD54L2 SMDT1 MESP1 CYB5A PHKG1 CHCHD10 PIGP CMC1 RSPH9 MED15P9 LRTOMT MGC2752 BLOC1S1 NUPR2 A1BG CMB9-22P13.1 MSRB2
TMEM223 RP11-331G2.6 CFAP68 TMEM79 SPACA9 LENG1 GSTA5 BOLA2 PARD6B BMS1P9 UQCC3 LRRC75A PIGBOS1 RPLP1 MGST3 CNBD2 GAPDHP72 RPL32P34 MMACHC FAM161B CMTM8 RP11-449H3.2 FTLP4 SYCE1L FDX1
COX16 RP11-468E2.2 RPL23AP17 RP1-37E16.12 SMIM11 TMEM134 C1QTNF4 TRAPPC5 COA8 DUT RNASEH2C CTD-2550O8.5 RPL13 AL928654.7 CTD-2302E22.1 UQCC2 RP11-435I10.4 RP11-566K19.12 MZT2A MAP1LC3C RIIAD1 PTS TMEM53 AL354828.1 PIN4
ZSWIM7 RPS28 SPRYD7 RP11-231P20.2 PTCD1 LYSMD2 SVBP FKBP11 FAM133DP TNFRSF4 ZNF706 CCR10 C7orf25 CATIP CCDC107 PTRHD1 ETFRF1 GPR37L1 B3GNT4 RP11-68L18.2 FMC1 RP11-941H19.1 RP11-728D14.6 FSD2 NAP1L6P
FAM227B SYNC EBPL AL592183.1 DOCK8-AS1 APOOL OR7E28P SMIM19 CTC-479C5.12 AC018892.9 EXD1 CISD1 DAND5 C18orf32 MTCP1 FAM177A1 PDCD6IPP2 DNAJC30 MRPL57 NDUFC2 POLR2J RP11-758I14.3 RP11-468E2.4 RPAIN LSM6
TOMM7 TM2D1 DUSP23 CAMTA1 DMAC1 DYRK4 ACYP1 NR1I3 ISCA2 LRRN4CL RPL36AL PTPMT1 CCDC28B ST20 MGMT MTFMT CISD3 CATSPERH ANTKMT FAAP20 FDX2 MTHFS NDUFC2-KCTD14 TAS2R4 SCGB2A1
CTD-2287O16.1 FAM229B RP11-153I24.5 COA5 NDUFB6 CHCHD5 NECAB1 AC016712.1 PSTK RPLP0P2 HSD11B1L EFNA5 DBP OR2H4P ASCL2 MRPS33 NPC2 RP11-315D16.2 OCEL1 AC016708.2 RPL10AP3 IAH1 ANAPC10 RPL3P4 PTRH1
SLC5A2 WFDC8 RP11-359H3.1 TIMM9 AC007906.1 RGCC PTGR2 CHCHD1 AGBL5 MAGIX MCUB RP11-154D6.2 EIF5P2 SPINK2 MRPL48 C1orf53 PRR13P5 ZNG1B MMAB IHO1 RPL12 RMND5B STK33P1 SAP18 HSPE1P10
RBX1 RPL12P37 LRRD1 C19orf73 TNFSF13B SERP2 P2RX6P RPS27L ATP5MG ZNG1C RIPPLY2 RP11-124D2.7 SNRNP35 SPCS1 TIMM13 LYRM4 ZCRB1 TMEM258 DYNLT2B ARMCX7P RP11-49K24.6 RP11-253E3.1 CMC2 MICOS10 MCEE
